Compound: Chlorfluazuron
Species: Homo sapiens
Database: DSigDB
Evidence: PubChem bioassay activity

Targets (2):
- NFE2L2 (NFE2 like bZIP transcription factor 2): Ratio Potency (uM) 10.4081 uM
- NR1H4 (nuclear receptor subfamily 1 group H member 4)
